GO term: thiosulfate-cyanide sulfurtransferase activity
Species: Mus musculus
Database: Gene Ontology annotations
Description: Catalysis of the reaction: thiosulfate + hydrogen cyanide = thiocyanate + sulfite + 2 H+.
Identifier: GO:0004792
Parent terms: is a sulfurtransferase activity
Aspect: molecular function
Evidence codes: IBA biological aspect of ancestor; IEA electronic annotation; ISO sequence orthology; ISS sequence or structural similarity

Genes annotated directly (4):
- Mocs3 (molybdenum cofactor synthesis 3): enables, IBA
- Tst (thiosulfate sulfurtransferase, mitochondrial): enables, IEA; ISS
- Tstd3 (thiosulfate sulfurtransferase (rhodanese)-like domain containing 3): enables, IEA
- Mpst (mercaptopyruvate sulfurtransferase): enables, IEA; ISO
